Organism: Homo sapiens
Source: KEA3, STRING library
Content: functional partners from STRING

Associated proteins (2623):
A1BG, A1BG-AS1, ABCA1, ABCB1, ABCB4, ABCB7, ABCG1, ABCG2, ABI1, ABI2, ABI3, ABL1, ABL2, ACACA, ACAN, ACE, ACE2, ACHE, ACKR2, ACKR3, ACO1, ACP1, ACP5, ACSL5, ACSL6,
ACTA2, ACTB, ACTG1, ADAM10, ADAM17, ADAMTS1, ADAR, ADCY10, ADCYAP1, ADGRA2, ADGRA3, ADIPOQ, ADIPOR1, ADIPOR2, ADRB2, AFAP1, AFF1, AFF2, AFP, AGER, AGFG1, AGGF1, AGK, AGO2, AGRN,
AGRP, AGT, AGTR1, AGTR2, AGTRAP, AHI1, AHR, AIF1, AIPL1, AKAP13, AKAP9, AKR1B1, AKT1, AKT2, AKT3, ALAS2, ALB, ALDH1A1, ALDH1A2, ALDH1A3, ALDH7A1, ALG1, ALG11, ALG1L1P, ALG1L2,
ALG2, ALK, ALMS1, ALOX5, ALPG, ALPI, ALPL, ALPP, AMH, ANGPT1, ANGPT2, ANGPTL4, ANK1, ANK2, ANK3, ANKHD1, ANKMY2, ANKRD17, ANKRD44, ANPEP, ANXA5, AP3B1, APAF1, APBB1, APC,
APC2, APCS, APEX1, APH1A, APH1B, APOA1, APOA4, APOB, APOE, APP, APPL1, AR, ARAF, AREG, ARF1, ARF3, ARF4, ARF5, ARF6, ARG1, ARHGEF1, ARHGEF25, ARHGEF3, ARID1A, ARID1B,
ARID4A, ARID5B, ARL1, ARL10, ARL11, ARL13B, ARL14, ARL15, ARL16, ARL17A, ARL17B, ARL3, ARL4A, ARL4C, ARL4D, ARL5A, ARL5B, ARL5C, ARL6, ARL8A, ARL8B, ARL9, ARPC1A, ARPC2, ARRB2,
ARRDC2, ARSJ, ASB1, ASB12, ASB2, ASB3, ASB6, ASB9, ASCL2, ASF1A, ASF1B, ASPG, ASXL1, ASXL2, ATAD2B, ATAT1, ATF2, ATF3, ATF4, ATG16L1, ATG5, ATG7, ATIC, ATM, ATN1,
ATOH1, ATP12A, ATP4A, ATP7A, ATP7B, ATR, ATRX, ATXN1, ATXN2, ATXN2L, ATXN3, ATXN7, AURKA, AURKB, AXIN1, AXIN2, AXL, AZI2, B2M, B3GAT1, BACE1, BACH2, BAD, BAK1, BANF1,
BATF, BAX, BAZ1A, BAZ1B, BAZ2A, BAZ2B, BBC3, BBS1, BBS2, BBS4, BCAR1, BCL10, BCL11A, BCL2, BCL2A1, BCL2L1, BCL2L11, BCL2L2, BCL3, BCL6, BCOR, BCORL1, BCR, BDNF, BECN1,
BGLAP, BHLHE40, BIRC2, BIRC3, BIRC5, BIRC6, BIRC7, BIRC8, BLM, BLNK, BMI1, BMP1, BMP10, BMP15, BMP2, BMP3, BMP4, BMP5, BMP6, BMP7, BMP8A, BMP8B, BMX, BNIP3, BPGM,
BPTF, BRAF, BRCA1, BRCA2, BRD2, BRD3, BRD4, BRDT, BRWD1, BRWD3, BSG, BSN, BTC, BTG3, BTK, BTLA, BTRC, BUB1B-PAK6, C1QBP, C1S, C3, C8B, CA1, CA10, CA11,
CA12, CA13, CA14, CA2, CA3, CA4, CA5A, CA5B, CA6, CA7, CA8, CA9, CABIN1, CABYR, CACNA1A, CALHM6, CALM1, CALM2, CALM3, CALR, CAMK2A, CAMK2B, CAMK2D, CAMK2G, CANX,
CAP1, CARD11, CARD14, CARD9, CARM1, CARTPT, CASK, CASKIN2, CASP1, CASP2, CASP3, CASP4, CASP7, CASP8, CASP9, CASR, CAT, CAV1, CAV3, CAVIN1, CBFA2T3, CBL, CBLB, CBLC, CBX1,
CBX3, CBX5, CCDC124, CCDC6, CCK, CCKBR, CCL11, CCL17, CCL18, CCL19, CCL2, CCL20, CCL21, CCL22, CCL3, CCL3L3, CCL4, CCL5, CCL7, CCL8, CCM2, CCN2, CCNA1, CCNA2, CCNB1,
CCND1, CCND2, CCND3, CCNE1, CCNE2, CCNG2, CCNY, CCR1, CCR10, CCR2, CCR3, CCR4, CCR5, CCR6, CCR7, CCR8, CCR9, CCRL2, CD163, CD177, CD19, CD1A, CD1C, CD1D, CD2,
CD22, CD226, CD24, CD247, CD27, CD274, CD276, CD28, CD33, CD34, CD38, CD3D, CD3E, CD4, CD40, CD40LG, CD44, CD47, CD48, CD5, CD52, CD55, CD58, CD59, CD68,
CD69, CD7, CD74, CD79A, CD80, CD81, CD82, CD83, CD86, CD8A, CD8B, CDA, CDC25A, CDC25B, CDC25C, CDC34, CDC42, CDC5L, CDC73, CDH1, CDH17, CDH2, CDH5, CDIPT, CDK1,
CDK2, CDK4, CDK6, CDKN1A, CDKN1B, CDKN1C, CDKN2A, CDKN2B, CDKN2C, CDKN2D, CDKN3, CEACAM6, CEBPA, CEBPB, CEBPD, CEBPE, CEP15, CEP290, CERS1, CFL1, CFL2, CFLAR, CFTR, CGA, CHD1,
CHD7, CHEK1, CHEK2, CHGA, CHGB, CHIC2, CHKA, CHKB, CHMP1B, CHMP3, CHP1, CHRNA3, CHRNA4, CHRNA6, CHRNA7, CHRNB1, CHRNB2, CHRNB4, CHRNE, CHRNG, CHST14, CHUK, CIAPIN1, CIB1, CIBAR2,
CIITA, CIP2A, CISH, CITED2, CKS1B, CLCF1, CLCN6, CLEC3B, CLEC7A, CLIC1, CLIC2, CLIC3, CLIC4, CLIC5, CLIC6, CLIP4, CNKSR1, CNTF, CNTFR, CNTN5, COL1A1, COL1A2, COPS5, CORO1A, CORT,
COX5A, CP, CPA1, CPLANE2, CRB1, CRB2, CRBN, CREB1, CREBBP, CREBRF, CRELD1, CRH, CRK, CRKL, CRLF1, CRLF2, CRLF3, CRP, CRTC1, CRX, CS, CSF1, CSF1R, CSF2, CSF2RA,
CSF2RB, CSF3, CSF3R, CSH1, CSH2, CSN2, CSNK2A2, CSNK2B, CTCF, CTF1, CTLA4, CTNNB1, CTSD, CTSL, CTTN, CUL1, CUL2, CUL3, CUL5, CUX1, CX3CL1, CX3CR1, CXCL1, CXCL10, CXCL11,
CXCL12, CXCL16, CXCL2, CXCL3, CXCL5, CXCL8, CXCL9, CXCR1, CXCR2, CXCR3, CXCR4, CXCR5, CXCR6, CYBA, CYBB, CYCS, CYGB, CYLD, CYP19A1, CYP24A1, CYP27B1, CYP3A4, CYTIP, DAAM1, DAAM2,
DAB2, DAB2IP, DAXX, DCX, DCXR, DDIT3, DDX3X, DDX41, DDX5, DDX53, DDX60, DECR1, DEFA5, DEFA6, DEFB4A, DEFB4B, DEK, DEPTOR, DERA, DERL1, DERL2, DERL3, DHH, DHX58, DIABLO,
DICER1, DIRAS1, DIRAS2, DIRAS3, DIS3, DKK1, DLG1, DLG2, DLG3, DLG4, DLG5, DLL1, DLL4, DMC1, DNAJA3, DNAJB1, DNAJC1, DNAJC27, DNAJC6, DNASE1, DNM2, DNMT1, DNMT3A, DNMT3B, DNMT3L,
DNTT, DOCK8, DOK1, DOK2, DOK3, DOK4, DOK5, DOK6, DOK7, DOT1L, DPM1, DPP4, DPYD, DROSHA, DSCR4, DSN1, DSTN, DTX3L, DUOX1, DUOX2, DUSP1, DUSP10, DUSP12, DUSP19, DUSP2,
DUSP21, DUSP3, DUSP4, DUSP5, DUSP6, DUSP7, DVL1, DVL2, DVL3, DYRK1A, DYRK2, E2F1, E2F2, E2F3, E2F4, E2F5, E2F6, E4F1, EBF1, EBI3, ECD, EDA, EDA2R, EDAR, EDARADD,
EDN1, EDNRA, EDNRB, EEF2, EFCAB7, EFNA1, EFNA2, EFNA3, EFNA4, EFNA5, EFNB1, EFNB2, EFNB3, EGF, EGFLAM, EGFR, EGLN1, EGLN2, EGLN3, EGR1, EGR2, EHMT2, EIF2AK3, EIF4B, EIF4E,
EIF4EBP1, EIF4ENIF1, EIF4G1, ELANE, ELF4, ELF5, ELN, ELOB, ELOC, ELP2, EML4, EMP1, EMP2, ENG, ENO1, ENO2, ENO3, ENO4, ENTR1, EP300, EPAS1, EPB41, EPCAM, EPHA4, EPO,
EPOR, EPS15, EPS15L1, ERAP1, ERAS, ERBB2, ERBB3, ERBB4, ERBIN, ERC1, ERCC6, ERFE, ERLEC1, ERVW-1, ESR1, ESR2, ESRP1, ESS2, ETNK1, ETNK2, ETS1, ETS2, ETV6, EVPL, EXO1,
EYA1, EYA4, EYS, EZH2, EZR, F10, F11R, F13B, F2, F3, FABP4, FADD, FAF1, FAM114A2, FAM131B, FAM174C, FANCA, FANCC, FANCD2, FANCE, FANCF, FANCG, FAS, FASLG, FASN,
FBXL19, FBXW7, FCER1G, FCGR1A, FCGR2A, FCGR2B, FCGR3A, FDPS, FEN1, FER, FES, FGF1, FGF13, FGF19, FGF2, FGF21, FGF3, FGF4, FGF7, FGFR1, FGFR2, FGFR3, FGFR4, FGR, FHDC1,
FHIT, FHL2, FIP1L1, FKBP10, FKBP11, FKBP14, FKBP15, FKBP1A, FKBP1B, FKBP1C, FKBP2, FKBP3, FKBP4, FKBP5, FKBP6, FKBP7, FKBP8, FKBP9, FLII, FLNA, FLT1, FLT3, FLT3LG, FLT4, FMN1,
FMN2, FMNL1, FMR1, FN1, FNDC3A, FOLH1, FOS, FOSB, FOSL1, FOSL2, FOXA1, FOXA2, FOXG1, FOXL2, FOXM1, FOXO1, FOXO3, FOXO4, FOXP1, FOXP3, FRAT1, FRAT2, FRK, FRMPD2, FRS2,
FRS3, FRZB, FURIN, FUS, FUT4, FXR1, FYB1, FYN, FZD1, FZD7, G3BP1, G6PC3, G6PD, GAB1, GAB2, GAB4, GADD45A, GADD45B, GAK, GAMT, GAPDH, GAPDHS, GAS2, GAS6, GAST,
GATA1, GATA2, GATA3, GATA4, GATA5, GATA6, GBA1, GBP1, GBP2, GBP5, GCG, GCK, GCM2, GDF1, GDF10, GDF11, GDF15, GDF2, GDF3, GDF5, GDF6, GDF7, GDF9, GDNF, GEM,
GFAP, GFI1, GFI1B, GFM1, GGT1, GGT2P, GGTLC3, GH1, GH2, GHDC, GHR, GHRH, GHRL, GHSR, GJA1, GKN2, GLI1, GLI3, GLIS2, GLP1R, GMPS, GNA11, GNA12, GNAI2, GNAQ,
GNAS, GNAT3, GNRH1, GOPC, GOT2, GP1BA, GPC3, GPN2, GPSM1, GPT, GRAP, GRAP2, GRAPL, GRB10, GRB2, GRB7, GRID2IP, GRIP1, GRIP2, GRK2, GRM3, GRM4, GRM7, GRM8, GSK3A,
GSK3B, GSKIP, GSN, GSTA2, GTF2I, GYPA, GYS1, GYS2, GZMA, GZMB, H1-0, H1-5, H2AC18, H2AC20, H2AX, H2AZ1, H2BC1, H2BC21, H3-3A, H3-3B, H3-4, H3-5, H3-7, H3C1, H3C10,
H3C11, H3C12, H3C13, H3C14, H3C15, H3C2, H3C3, H3C4, H3C6, H3C7, H3C8, H4C1, H4C11, H4C12, H4C13, H4C14, H4C15, H4C16, H4C2, H4C3, H4C4, H4C5, H4C6, H4C8, H4C9,
HACE1, HAMP, HAVCR2, HAX1, HBB, HBEGF, HCCS, HCK, HCLS1, HCRT, HCST, HDAC1, HDAC11, HDAC2, HDAC4, HDAC6, HDAC8, HDAC9, HELZ2, HEPH, HERC5, HERC6, HES1, HES5, HEXIM1,
HEY1, HEY2, HFE, HGF, HGS, HIF1A, HIPK2, HJV, HK2, HLA-A, HLA-B, HLA-C, HLA-DPA1, HLA-DRA, HLA-DRB1, HLX, HMGA1, HMGA2, HMGB1, HMOX1, HNF4A, HNRNPA1, HNRNPLL, HNRNPUL1, HOXA1,
HOXA10, HOXA5, HOXA9, HOXC8, HP, HPGDS, HPRT1, HRAS, HSP90AA1, HSP90AB1, HSP90B1, HSPA1A, HSPA1B, HSPA1L, HSPA2, HSPA4, HSPA5, HSPA8, HSPB1, HSPB2, HSPB3, HSPBP1, HSPG2, HTR2A, HTR2B,
HUNK, IAPP, ICAM1, ICAM3, ICE2, ICOSLG, ID1, ID2, IDH1, IDH2, IDO1, IER3, IFI16, IFI27, IFI35, IFI44, IFI44L, IFI6, IFIH1, IFIT1, IFIT2, IFIT3, IFIT5, IFITM1, IFITM3,
IFNA1, IFNA10, IFNA13, IFNA14, IFNA16, IFNA17, IFNA2, IFNA21, IFNA4, IFNA5, IFNA6, IFNA7, IFNA8, IFNAR1, IFNAR2, IFNB1, IFNG, IFNGR1, IFNGR2, IFNL1, IFNL2, IFNL3, IFNLR1, IFRD1, IGBP1,
IGDCC3, IGF1, IGF1R, IGF2, IGFALS, IGFBP1, IGFBP2, IGFBP3, IGFBP5, IGFBP7, IGHV3-11, IGHV3-15, IGHV3-43D, IGHV4-38-2, IGLL5, IHH, IKBKB, IKBKG, IKZF1, IKZF2, IKZF3, IL10, IL10RA, IL10RB, IL11,
IL11RA, IL12A, IL12B, IL12RB1, IL12RB2, IL13, IL13RA1, IL13RA2, IL15, IL15RA, IL16, IL17A, IL17D, IL17F, IL17RA, IL17RB, IL17RE, IL17REL, IL18, IL18BP, IL18R1, IL18RAP, IL19, IL1A, IL1B,
IL1R1, IL1R2, IL1RAP, IL1RN, IL2, IL20, IL20RA, IL20RB, IL21, IL21R, IL22, IL22RA1, IL22RA2, IL23A, IL23R, IL24, IL26, IL27, IL27RA, IL2RA, IL2RB, IL2RG, IL3, IL31, IL31RA,
IL33, IL33R, IL36A, IL36B, IL36RN, IL38, IL3RA, IL4, IL4R, IL5, IL5RA, IL6, IL6R, IL6ST, IL7, IL7R, IL9, IL9R, ILK, ILKAP, IMPDH1, IMPDH2, INF2, ING2, ING3,
INHA, INHBA, INHBB, INHBC, INHBE, INPP5B, INPP5D, INPP5E, INPP5J, INPP5K, INPPL1, INS, INS-IGF2, INSL6, INSR, IPMK, IRAK1, IRAK2, IREB2, IRF1, IRF2, IRF3, IRF4, IRF5, IRF6,
IRF7, IRF8, IRF9, IRGM, IRS1, IRS2, IRS4, ISG15, ISG20, ITCH, ITGA2, ITGA2B, ITGA4, ITGA6, ITGAE, ITGAL, ITGAM, ITGAV, ITGAX, ITGB1, ITGB2, ITGB3, ITK, ITLN1, ITPKB,
ITPKC, ITSN1, ITSN2, JAG1, JAG2, JAK1, JAK3, JAM2, JARID2, JUN, JUNB, JUND, JUP, KANK1, KANK4, KAT2A, KAT2B, KAT5, KAT6A, KAT8, KCNA3, KCNJ11, KCNMA1, KDM1A, KDM1B,
KDM4A, KDM4C, KDM5A, KDM5C, KDM6A, KDM6B, KDM7A, KDR, KEAP1, KHDRBS1, KIAA1549, KIAA1614, KIF11, KIF13A, KIF13B, KIF16B, KIF21A, KIF21B, KIF23, KIF3A, KIF3B, KIF5B, KIR2DL1, KIR2DL3, KIR2DL4,
KIR3DL1, KIR3DL2, KIR3DL3, KIT, KITLG, KL, KLF1, KLF2, KLF4, KLF5, KLHL6, KLK11, KLRB1, KLRC1, KLRC4, KLRD1, KLRK1, KMT2A, KMT2B, KMT2C, KMT2D, KMT5A, KNG1, KPNA1, KPNB1,
KRAS, KRIT1, KSR1, LACC1, LAG3, LATS1, LATS2, LBR, LCA5, LCK, LCN2, LCP1, LCP2, LDLR, LEF1, LEFTY1, LEFTY2, LEP, LEPR, LEPROT, LEPROTL1, LGALS3, LGR5, LIF, LIFR,
LIG3, LILRB1, LIN28A, LIN28B, LIPE, LLGL1, LLGL2, LMAN2L, LMNA, LMNB1, LMO1, LMO2, LMO4, LNX1, LNX2, LOC102724560, LONRF2, LOX, LPA, LPL, LRAT, LRGUK, LRIG1, LRIT1, LRIT3,
LRPPRC, LRRC1, LRRC4, LRRC41, LRRC7, LRRK2, LTA, LTB4R, LY75, LY96, LYL1, LYN, MACROH2A1, MADCAM1, MAF, MAFB, MAGI3, MALT1, MAP1LC3B, MAP2K1, MAP2K2, MAP2K4, MAP2K5, MAP2K7, MAP3K1,
MAP3K11, MAP3K15, MAP3K5, MAP3K6, MAP3K8, MAPK1, MAPK10, MAPK11, MAPK12, MAPK13, MAPK14, MAPK15, MAPK3, MAPK4, MAPK6, MAPK7, MAPK8, MAPK9, MAPKAPK2, MARK3, MAU2, MAVS, MBL2, MBP, MC1R,
MC3R, MC4R, MC5R, MCF2, MCL1, MCM7, MDK, MDM2, MDM4, MDS2, MECOM, MECP2, MED26, MEF2A, MEF2C, MEIS1, MELK, MEN1, MET, MFSD1, MGMT, MIB1, MIB2, MICA, MICB,
MIF, MKI67, MKKS, MLH1, MLLT1, MLLT3, MME, MMP1, MMP10, MMP13, MMP14, MMP2, MMP3, MMP7, MMP9, MMUT, MN1, MOG, MORF4L1, MPDZ, MPL, MPO, MPRIP, MPZL1, MRAP,
MRAS, MRC1, MRPL16, MSH2, MSH6, MSI2, MSLN, MSN, MST1R, MSTN, MTA1, MTA2, MTDH, MTHFR, MTOR, MTPN, MTSS1, MUC1, MUC12, MUC13, MUC16, MUC17, MUC20, MUC3A, MUC4,
MUC5AC, MUC5B, MUSK, MX1, MX2, MXI1, MYB, MYC, MYCN, MYD88, MYF5, MYH11, MYL2, MYLK, MYO18A, MYOD1, MYOG, MYOM2, MYSM1, NAAA, NAIP, NAMPT, NANOG, NAP1L1, NCAM1,
NCF1, NCF2, NCF4, NCK1, NCK2, NCKAP1, NCKAP1L, NCOA1, NCOA2, NCOA6, NCOR1, NCR1, NCR2, NCR3, NDUFA13, NDUFV1, NDUFV3, NEDD4, NEDD4L, NES, NEXMIF, NF1, NF2, NFATC1, NFATC2,
NFE2, NFE2L2, NFIA, NFIL3, NFKB1, NFKB2, NFKBIA, NFKBIB, NFKBIE, NFKBIZ, NGF, NHERF1, NHERF2, NHERF4, NID1, NIM1K, NIN, NKX2-1, NKX2-3, NLRP3, NME1, NME1-NME2, NME2, NME8, NOD1,
NOD2, NODAL, NOL3, NOS1, NOS2, NOS3, NOTCH1, NOTCH2, NOTCH2NLA, NOTCH3, NOTCH4, NOX1, NOX3, NOX4, NOX5, NPL, NPM1, NPS, NPTN, NPY, NPY1R, NPY2R, NPY4R, NPY5R, NR0B2,
NR1H4, NR2C2, NR2F6, NR3C1, NR3C2, NR4A1, NR4A3, NRAS, NRG1, NSD2, NTF3, NTF4, NTRK1, NTRK2, NTRK3, NUMA1, NUMB, NUMBL, NUP214, NUP98, NXNL1, OAS1, OAS2, OASL, OCRL,
ODC1, OGDH, OGG1, OGT, OPN1SW, OR2AG1, ORMDL3, OS9, OSM, OSMR, P2RY8, P4HA1, P4HB, PAG1, PAK1, PAK2, PAK3, PAK4, PAK5, PAPLN, PAPSS1, PARD3, PARD3B, PARD6A, PARD6B,
PARD6G, PARK7, PARP1, PASK, PATJ, PAX5, PAX7, PBRM1, PBX1, PCK1, PCK2, PCM1, PCSK9, PDCD1, PDCD1LG2, PDCD4, PDE3A, PDE3B, PDE4A, PDE6B, PDE8A, PDGFB, PDGFRA, PDGFRB, PDK1,
PDK2, PDK4, PDLIM5, PDLIM7, PDP1, PDP2, PDPK1, PDX1, PDZD11, PDZD2, PDZD7, PDZK1, PDZK1IP1, PECAM1, PELI1, PELI2, PELI3, PELP1, PF4, PFKFB3, PGAM1, PGAM4, PGF, PGK1, PGM1,
PGR, PHF20L1, PHF21A, PHF6, PHIP, PHLPP2, PHOX2B, PI3, PI4KB, PIAS1, PIAS2, PIAS3, PIAS4, PIDD1, PIGA, PIK3C2A, PIK3C2B, PIK3C2G, PIK3C3, PIK3CA, PIK3CB, PIK3CD, PIK3CG, PIK3R1, PIK3R2,
PIK3R3, PIK3R5, PIK3R6, PIM1, PIM2, PIM3, PKD1, PKDREJ, PKLR, PKM, PKN1, PKNOX1, PLA2G1B, PLA2G2A, PLA2G4A, PLA2R1, PLAGL2, PLAU, PLAUR, PLCB1, PLCB2, PLCB3, PLCB4, PLCD1, PLCD3,
PLCD4, PLCE1, PLCG1, PLCG2, PLCH1, PLCH2, PLCL1, PLCL2, PLCZ1, PLD1, PLD2, PLEK, PLG, PLGRKT, PLSCR1, PLXNC1, PMAIP1, PNRC1, POLG, POLK, POMC, PON1, POSTN, POTEF, POU5F1,
PP2D1, PPARA, PPARG, PPARGC1A, PPBP, PPEF1, PPEF2, PPIA, PPIB, PPIG, PPL, PPM1A, PPM1B, PPM1D, PPM1E, PPM1F, PPM1G, PPM1K, PPM1L, PPM1N, PPP1CA, PPP1CB, PPP1CC, PPP1R12A, PPP2CA,
PPP2CB, PPP2R1A, PPP2R1B, PPP2R3A, PPP2R3B, PPP2R5A, PPP2R5B, PPP2R5C, PPP2R5D, PPP2R5E, PPP3CA, PPP3CB, PPP3CC, PPP3R1, PPP4C, PPP5C, PPP5D1P, PPP6C, PPRC1, PPT1, PPTC7, PPY, PRDM1, PRDM10, PRDM16,
PRDX2, PRDX5, PREB, PRF1, PRKAA1, PRKAA2, PRKAB1, PRKACA, PRKACB, PRKACG, PRKAR1A, PRKCA, PRKCB, PRKCD, PRKCZ, PRKDC, PRKN, PRL, PRLR, PRM2, PRMT1, PRMT5, PRMT6, PROM1, PROS1,
PRSS38, PRTN3, PSD4, PSEN1, PSENEN, PSMA7, PSMB10, PSMB8, PSMB9, PSMC4, PSMC6, PSMG1, PTAFR, PTBP1, PTCH1, PTCRA, PTEN, PTER, PTGER4, PTGS1, PTGS2, PTH, PTHLH, PTK2, PTK2B,
PTP4A3, PTPA, PTPN1, PTPN11, PTPN12, PTPN13, PTPN14, PTPN18, PTPN2, PTPN20, PTPN21, PTPN22, PTPN23, PTPN3, PTPN4, PTPN5, PTPN6, PTPN7, PTPN9, PTPRA, PTPRB, PTPRC, PTPRD, PTPRE, PTPRF,
PTPRG, PTPRH, PTPRJ, PTPRK, PTPRM, PTPRN, PTPRN2, PTPRO, PTPRQ, PTPRR, PTPRS, PTPRT, PTPRU, PTPRZ1, PTS, PTTG1, PTTG1IP, PXN, PYY, QKI, RAB11A, RAB11B, RAB12, RAB14, RAB25,
RAB2A, RAB2B, RAB39A, RAB39B, RAB42, RAB4A, RAB4B, RAB5A, RAB7A, RAB7B, RABGEF1, RABL2A, RABL2B, RAC1, RAC2, RAC3, RACGAP1, RACK1, RAD21, RAD23B, RAD51, RAD51B, RAD51C, RAD51D, RAET1E,
RAF1, RAG1, RAG2, RALA, RALB, RANBP6, RAP1A, RAP1B, RAP2A, RAP2B, RAP2C, RAPGEF1, RAPSN, RARA, RARB, RARG, RARS1, RASA1, RASD1, RASD2, RASGRF1, RASGRP1, RASGRP2, RASGRP3, RASGRP4,
RASL10A, RASL10B, RASL11A, RASL11B, RASL12, RB1, RBFOX3, RBM14, RBM15, RBP4, RBPJ, RBX1, RCAN1, RCN1, RCOR1, RCSD1, RCVRN, RD3, RDH12, RDX, RECK, REG1A, REG3A, REL, RELA,
RELB, REM1, REM2, REN, RERG, RERGL, RESP18, REST, RET, RETN, RETNLB, RFXANK, RGS1, RGS10, RGS11, RGS12, RGS13, RGS14, RGS16, RGS17, RGS18, RGS19, RGS2, RGS20, RGS21,
RGS3, RGS4, RGS5, RGS6, RGS7, RGS8, RGS9, RHBDL3, RHEB, RHEBL1, RHO, RHOA, RHOB, RHOBTB1, RHOBTB2, RHOBTB3, RHOC, RHOD, RHOF, RHOG, RHOH, RHOJ, RHOQ, RHOT1, RHOT2,
RHOU, RHOV, RIC1, RICTOR, RIGI, RIT1, RIT2, RNASE3, RNASEL, RND1, RND2, RND3, RNF11, RNF115, RNF186, RNF41, RNF7, ROCK1, ROCK2, RORC, ROS1, RPAP1, RPE65, RPGRIP1L, RPL10,
RPL10L, RPL11, RPL5, RPS14, RPS19, RPS20, RPS6, RPS6KA1, RPS6KA3, RPS6KB1, RPS6KB2, RPTOR, RRAD, RRAS, RRAS2, RREB1, RSAD2, RTRAF, RUNX1, RUNX1T1, RUNX2, RUNX3, RXRA, RYK, S100A4,
S100A8, S100B, S1PR1, SAA1, SAG, SAMD5, SAMD9L, SAMSN1, SASH1, SASH3, SCARB1, SCD, SCG2, SCNN1A, SCNN1B, SCNN1G, SCO2, SCRIB, SDC1, SDHB, SDHC, SEC31A, SEC61B, SEL1L, SEL1L2,
SELE, SELL, SELP, SEMA3A, SERPINA1, SERPINA3, SERPINA7, SERPINC1, SERPINE1, SETBP1, SETD1A, SETD2, SETD7, SF3B1, SFN, SFRP1, SFRP4, SFTPB, SGK1, SGK3, SH2B1, SH2B2, SH2B3, SH2D1A, SH2D1B,
SH3BP5, SH3PXD2A, SH3RF2, SHANK1, SHANK2, SHBG, SHC1, SHC2, SHC3, SHC4, SHH, SHOC2, SIGLEC1, SIL1, SIN3A, SIRPA, SIRT1, SIRT2, SIRT3, SIRT6, SKP1, SKP2, SLAMF1, SLC11A1, SLC11A2,
SLC12A2, SLC18A3, SLC22A4, SLC22A5, SLC25A16, SLC25A19, SLC27A1, SLC27A4, SLC2A1, SLC2A2, SLC2A4, SLC2A9, SLC35B2, SLC35D1, SLC40A1, SLC5A5, SLC67A1, SLC9A1, SLC9A4, SMAD2, SMAD3, SMAD4, SMAD5, SMAD6, SMAD7,
SMAD9, SMARCA1, SMARCA2, SMARCA4, SMARCB1, SMARCC1, SMARCC2, SMC1A, SMC3, SMG1, SMO, SMURF1, SMURF2, SMYD2, SNAI1, SNAI2, SNCA, SND1, SOCS1, SOCS2, SOCS3, SOCS4, SOCS5, SOCS6, SOCS7,
SOD1, SOD2, SOS1, SOS2, SOX2, SOX9, SP1, SP3, SP7, SPARC, SPATA7, SPEN, SPG7, SPHK1, SPHK2, SPI1, SPICE1, SPN, SPO11, SPOCK1, SPP1, SPPL2A, SPRED1, SPRED2, SPSB1,
SPTA1, SQSTM1, SRC, SREBF1, SRF, SRRT, SRSF2, SSBP2, SSRP1, SST, STAG2, STAM, STAM2, STAMBP, STAP2, STARD13, STAT1, STAT2, STAT3, STAT4, STAT5A, STAT5B, STAT6, STIP1, STK11,
STK40, STMN1, STMN2, STRA6, STRN3, STUB1, STXBP5, SULT2B1, SUPT16H, SUV39H1, SUZ12, SYK, SYNJ1, SYNJ2, SYNJ2BP, TAB1, TAB2, TAC1, TADA2A, TADA3, TAF1, TAF1L, TAF5, TAF5L, TAF7,
TAF7L, TAGAP, TAL1, TAMALIN, TANK, TAPBP, TAS2R10, TAS2R3, TAS2R38, TAS2R4, TAS2R43, TAS2R46, TAS2R5, TBCE, TBK1, TBKBP1, TBP, TBX1, TBX21, TCF3, TCF7L2, TEC, TEK, TENT4A, TERT,
TET1, TET2, TET3, TFAP2A, TFEB, TFG, TFR2, TFRC, TGFB1, TGFB2, TGFB3, TGFBI, TGM2, TH, THBS1, THOC5, THPO, THRB, THY1, TIAM1, TICAM1, TIE1, TIMP1, TIMP2, TIRAP,
TJP1, TLK1, TLR1, TLR10, TLR2, TLR3, TLR4, TLR5, TLR6, TLR7, TLR8, TLR9, TLX1, TLX3, TMEM238, TMPRSS6, TMX2, TNF, TNFAIP3, TNFRSF10A, TNFRSF10B, TNFRSF11B, TNFRSF13C, TNFRSF1A, TNFRSF1B,
TNFRSF25, TNFRSF4, TNFRSF8, TNFRSF9, TNFSF10, TNFSF11, TNFSF13B, TNFSF15, TNFSF4, TNIP1, TNIP2, TNK1, TNK2, TNP2, TNS1, TNS2, TNS3, TOP1, TOP3A, TOX, TP53, TP53AIP1, TP53BP1, TP53INP1, TP53RK,
TP63, TP73, TPH1, TPM1, TPM2, TPM3, TPR, TRADD, TRAF1, TRAF2, TRAF3, TRAF4, TRAF5, TRAF6, TRAF7, TRAK1, TRAP1, TRARG1, TRAT1, TREM1, TRH, TRIB1, TRIB2, TRIB3, TRIM22,
TRIM23, TRIM24, TRIM63, TRIM72, TRIM8, TRPC1, TRPC3, TRPM7, TRPS1, TRRAP, TSC2, TSHR, TSLIG3B, TSLP, TSSK1B, TSSK2, TSSK3, TSSK4, TSSK6, TTBK2, TTR, TUB, TUBB1, TULP1, TWIST1,
TWSG1, TXN, TXNIP, TYK2, TYMS, TYR, TYROBP, U2AF1, U2AF1L4, UAP1, UAP1L1, UBA7, UBASH3A, UBASH3B, UBB, UBE2A, UBE2B, UBE2C, UBE2D1, UBE2D2, UBE2D3, UBE2D4, UBE2E1, UBE2E2, UBE2E3,
UBE2G1, UBE2H, UBE2I, UBE2J1, UBE2K, UBE2L3, UBE2L6, UBE2N, UBE2O, UBE2R2, UBE2S, UBE2T, UBE2U, UBE2W, UBE2Z, UBP1, UCKL1, UCP1, UCP2, UGP2, ULBP1, ULBP2, ULBP3, UROD, USH1C,
USP14, USP18, USP25, USP32, USP7, USP9X, UTRN, VAMP4, VAPA, VASP, VAV1, VAV2, VAV3, VCAM1, VCAN, VCP, VDR, VEGFA, VEGFB, VEGFC, VHL, VIL1, VPREB1, VPS26C, VPS35,
VRK3, VTCN1, VWF, WAPL, WARS1, WAS, WASF3, WASL, WDFY2, WDR12, WDR4, WDR5, WDR64, WDR77, WDTC1, WEE1, WHRN, WNT1, WNT2, WNT2B, WNT3, WNT3A, WNT4, WNT5A, WNT5B,
WNT9A, WNT9B, WRN, WT1, WWOX, XBP1, XCR1, XIAP, XPA, XPO1, XRCC3, XRCC4, XRCC6, YAP1, YBX1, YDJC, YES1, YTHDC2, YWHAB, YWHAE, YWHAG, YWHAH, YWHAQ, YWHAZ, YY1,
ZAP70, ZBTB16, ZC3HAV1, ZEB1, ZEB2, ZFP36, ZFPM1, ZFYVE1, ZFYVE19, ZHX2, ZMIZ1, ZMYM2, ZMYM4, ZNF274, ZNF365, ZNF384, ZNF521, ZNF577, ZNF618, ZNF622, ZNF77, ZNF880, ZRSR2

Kinase: JAK2 (Janus kinase 2)
